Relations of Homo sapiens RSF1 in curated interaction databases, through Pathway Commons

RSF1 interacts with APEX1 (BioGRID) [PMID 28986522, 34079125]; ARHGAP29 (BioGRID) [PMID 35831314]; ASXL2 (BioGRID) [PMID 26496610]; ATM (BioGRID) [PMID 24800743]; ATXN3 (IntAct/BioGRID) [PMID 26496610]; BAZ1B (BioGRID) [PMID 31045206]; BRD2 (BioGRID) [PMID 31753913]; BRD3 (BioGRID) [PMID 30554943, 31753913]; BRD4 (IntAct/BioGRID) [PMID 22761572, 30554943, 31239290, 32416067]; CAPZB (BioGRID) [PMID 35271311]; CBX1 (IntAct/BioGRID) [PMID 26496610, 35271311]; CBX3 (BioGRID) [PMID 34079125, 35831314]; CDK1 (BioGRID) [PMID 26259146]; CENPA (BioGRID) [PMID 15009096, 24800743, 34079125]; CENPS (BioGRID) [PMID 24800743]; CENPX (BioGRID) [PMID 24800743]; CHD4 (BioGRID) [PMID 32744500]; CHMP4C (BioGRID) [PMID 31586073]; CIT (BioGRID) [PMID 31586073]; COPS6 (IntAct/BioGRID) [PMID 21145461]; CSNK2A1 (IntAct/BioGRID) [PMID 22113938]; CUL4A (BioGRID) [PMID 35831314]; DCPS (BioGRID) [PMID 29478914]; DDB1 (BioGRID) [PMID 35831314]; DHX38 (BioGRID) [PMID 35831314].
RSF1 interacts with EIF3C (BioGRID) [PMID 35831314]; EIF3H (BioGRID) [PMID 35831314]; EP300 (BioGRID) [PMID 33742100]; EWSR1 (BioGRID) [PMID 24999758]; EZH2 (BioGRID) [PMID 27634302]; FAM133B (BioGRID) [PMID 35831314]; FANCD2 (BioGRID) [PMID 24800743]; FANCI (BioGRID) [PMID 24800743]; GATA4 (BioGRID) [PMID 35182466]; H1-0 (BioGRID) [PMID 35271311]; H2AC4 (BioGRID) [PMID 33961781]; H2AC8 (BioGRID) [PMID 33961781]; H2AX (BioGRID) [PMID 28242625]; H2AZ1 (BioGRID) [PMID 35271311]; H2BC10 (IntAct/BioGRID) [PMID 25281560, 34079125]; H2BC21 (BioGRID) [PMID 35271311]; H2BC4 (IntAct/BioGRID) [PMID 25281560, 34079125]; H2BC6 (IntAct/BioGRID) [PMID 25281560, 34079125]; H2BC7 (IntAct/BioGRID) [PMID 25281560, 34079125]; H2BC8 (IntAct/BioGRID) [PMID 25281560, 34079125]; H3-3A (BioGRID) [PMID 34786730, 36089195]; H3-3B (BioGRID) [PMID 34786730, 36089195]; H3C1 (IntAct/BioGRID) [PMID 25281560, 28855339, 33961781, 34079125, 34786730, 36089195]; H3C10 (IntAct/BioGRID) [PMID 25281560, 28855339, 33961781, 34079125, 34786730, 36089195]; H3C11 (IntAct/BioGRID) [PMID 25281560, 28855339, 33961781, 34079125, 34786730, 36089195].
RSF1 interacts with H3C12 (IntAct/BioGRID) [PMID 25281560, 28855339, 33961781, 34079125, 34786730, 36089195]; H3C13 (BioGRID) [PMID 29104064]; H3C14 (BioGRID) [PMID 29104064]; H3C15 (BioGRID) [PMID 29104064]; H3C2 (IntAct/BioGRID) [PMID 25281560, 28855339, 33961781, 34079125, 34786730, 36089195]; H3C3 (IntAct/BioGRID) [PMID 25281560, 28855339, 33961781, 34079125, 34786730, 36089195]; H3C4 (IntAct/BioGRID) [PMID 25281560, 28855339, 33961781, 34079125, 34786730, 36089195]; H3C6 (IntAct/BioGRID) [PMID 25281560, 28855339, 33961781, 34079125, 34786730, 36089195]; H3C7 (IntAct/BioGRID) [PMID 25281560, 28855339, 33961781, 34079125, 34786730, 36089195]; H3C8 (IntAct/BioGRID) [PMID 25281560, 28855339, 33961781, 34079125, 34786730, 36089195]; H4C1 (BioGRID) [PMID 28855339, 35831314]; H4C11 (BioGRID) [PMID 28855339, 35831314]; H4C12 (BioGRID) [PMID 28855339, 35831314]; H4C13 (BioGRID) [PMID 28855339, 35831314]; H4C14 (BioGRID) [PMID 28855339, 35831314]; H4C15 (BioGRID) [PMID 28855339, 35831314]; H4C16 (BioGRID) [PMID 28855339, 35831314]; H4C2 (BioGRID) [PMID 28855339, 35831314]; H4C3 (BioGRID) [PMID 28855339, 35831314]; H4C4 (BioGRID) [PMID 28855339, 35831314]; H4C5 (BioGRID) [PMID 28855339, 35831314]; H4C6 (BioGRID) [PMID 28855339, 35831314]; H4C8 (BioGRID) [PMID 28855339, 35831314]; H4C9 (BioGRID) [PMID 28855339, 35831314]; HK1 (IntAct/BioGRID) [PMID 30021884].
RSF1 interacts with HMGA1 (BioGRID) [PMID 35271311]; HMGB1 (IntAct/BioGRID) [PMID 29721183, 31694235, 32867128]; HMGN1 (BioGRID) [PMID 33961781]; HMGN4 (BioGRID) [PMID 33961781]; HSPA5 (BioGRID) [PMID 35831314]; HSPA8 (BioGRID) [PMID 35831314]; KAT2B (BioGRID) [PMID 27270040]; KAT6A (IntAct/BioGRID) [PMID 26496610]; KAT7 (BioGRID) [PMID 27270040]; KIF14 (BioGRID) [PMID 31586073]; KIF23 (BioGRID) [PMID 35831314]; LMNA (BioGRID) [PMID 34079125]; MACROH2A1 (BioGRID) [PMID 28242625]; MARK2 (IntAct/BioGRID) [PMID 26496610]; MARK3 (IntAct/BioGRID) [PMID 32707033]; MCM2 (BioGRID) [PMID 25963833]; MSX2 (BioGRID) [PMID 35356984]; MYC (BioGRID) [PMID 29467282]; MYL12A (BioGRID) [PMID 35271311]; NAA40 (BioGRID) [PMID 33916271]; NFKB1 (BioGRID) [PMID 15242768]; NLE1 (BioGRID) [PMID 37689310]; NR3C1 (BioGRID) [PMID 31182584]; NUCKS1 (BioGRID) [PMID 35271311]; NUMA1 (BioGRID) [PMID 35271311].
RSF1 interacts with NUP43 (BioGRID) [PMID 37689310]; NUP93 (BioGRID) [PMID 35831314]; PARP1 (BioGRID) [PMID 34079125, 35271311]; PDCD4 (BioGRID) [PMID 29395067]; PHIP (BioGRID) [PMID 29089422]; PLA2G4A (BioGRID) [PMID 35831314]; PLK1 (BioGRID) [PMID 26259146]; POLR1G (BioGRID) [PMID 34079125]; PRC1 (BioGRID) [PMID 31586073]; PRNP (BioGRID) [PMID 36543142]; PYHIN1 (IntAct/BioGRID) [PMID 25665578]; RAB6A (IntAct) [PMID 26496610]; RAD18 (BioGRID) [PMID 31076518]; RING1 (BioGRID) [PMID 35831314]; RNF4 (BioGRID) [PMID 29180619]; RPS6 (BioGRID) [PMID 34079125]; RRP15 (BioGRID) [PMID 35831314]; SHCBP1 (BioGRID) [PMID 35831314]; SIRT7 (BioGRID) [PMID 22586326]; SMAD2 (IntAct) [PMID 20195357]; SMARCA1 (IntAct/BioGRID) [PMID 15640247, 35271311]; SMARCA5 (IntAct/BioGRID) [PMID 10747848, 12972596, 18519663, 26666816, 35271311, 35831314]; SNRNP40 (BioGRID) [PMID 37689310]; SP1 (BioGRID) [PMID 22266860]; SP100 (BioGRID) [PMID 31753913].
RSF1 interacts with SRRT (BioGRID) [PMID 35831314]; SSRP1 (BioGRID) [PMID 35271311, 35831314]; SUPT16H (BioGRID) [PMID 35831314]; TERF2IP (BioGRID) [PMID 34079125]; TOP1 (BioGRID) [PMID 35271311]; TP53 (BioGRID) [PMID 32807901]; TP53BP1 (BioGRID) [PMID 35831314]; TRIM24 (BioGRID) [PMID 31753913]; TRIM28 (BioGRID) [PMID 32068487]; TRIM33 (IntAct) [PMID 20603019]; TRIM67 (BioGRID) [PMID 36215168]; UHRF1 (BioGRID) [PMID 28803780]; VIRMA (BioGRID) [PMID 29507755, 35831314]; WDR11 (BioGRID) [PMID 35831314]; YWHAZ (BioGRID) [PMID 35271311]; ZBTB2 (BioGRID) [PMID 33301849]; ZC3H13 (BioGRID) [PMID 35831314]; ZFP91 (BioGRID) [PMID 35831314]; ZNF330 (BioGRID) [PMID 34079125].
RSF1 is in a complex with BMI1 (CORUM) [PMID 15009096]; CBX3 (CORUM) [PMID 15009096]; CBX8 (CORUM) [PMID 15009096]; CENPA (CORUM) [PMID 15009096, 27499292]; CENPB (CORUM) [PMID 15009096, 27499292]; CENPC (CORUM) [PMID 15009096, 27499292]; CENPH (CORUM) [PMID 15009096, 27499292]; CENPI (CORUM) [PMID 15009096, 27499292]; CENPK (CORUM) [PMID 15009096]; CENPL (CORUM) [PMID 15009096, 27499292]; CENPM (CORUM) [PMID 15009096]; CENPN (CORUM) [PMID 27499292]; CENPO (CORUM) [PMID 15009096]; CENPT (CORUM) [PMID 27499292]; CENPU (CORUM) [PMID 15009096]; COBLL1 (CORUM) [PMID 15009096]; CUL4A (CORUM) [PMID 15009096]; DDB1 (CORUM) [PMID 15009096]; DHX38 (CORUM) [PMID 15009096]; FBL (CORUM) [PMID 15009096]; H2AC1 (CORUM) [PMID 27499292]; H2BC3 (CORUM) [PMID 27499292]; H4C1 (CORUM) [PMID 27499292]; H4C11 (CORUM) [PMID 27499292]; H4C12 (CORUM) [PMID 27499292].
RSF1 is in a complex with H4C13 (CORUM) [PMID 27499292]; H4C14 (CORUM) [PMID 27499292]; H4C15 (CORUM) [PMID 27499292]; H4C16 (CORUM) [PMID 27499292]; H4C2 (CORUM) [PMID 27499292]; H4C3 (CORUM) [PMID 27499292]; H4C4 (CORUM) [PMID 27499292]; H4C5 (CORUM) [PMID 27499292]; H4C6 (CORUM) [PMID 27499292]; H4C8 (CORUM) [PMID 27499292]; H4C9 (CORUM) [PMID 27499292]; HJURP (CORUM) [PMID 27499292]; HSPA5 (CORUM) [PMID 15009096]; HSPA8 (CORUM) [PMID 15009096]; KIF23 (CORUM) [PMID 15009096]; NUP93 (CORUM) [PMID 15009096]; PLPPR3 (CORUM) [PMID 15009096]; RACGAP1 (CORUM) [PMID 15009096]; RING1 (CORUM) [PMID 15009096]; RNF2 (CORUM) [PMID 15009096]; SHCBP1 (CORUM) [PMID 15009096]; SMARCA1 (CORUM) [PMID 15640247]; SMARCA5 (IntAct/CORUM) [PMID 9836642, 14681455, 15009096, 19398759]; SRRT (CORUM) [PMID 15009096]; SSRP1 (CORUM) [PMID 15009096, 27499292].
RSF1 is in a complex with SUPT16H (CORUM) [PMID 15009096, 27499292]; VIRMA (CORUM) [PMID 15009096]; WDR11 (CORUM) [PMID 15009096]; WTAP (CORUM) [PMID 15009096]; ZC3H13 (CORUM) [PMID 15009096]; ZFP91 (CORUM) [PMID 15009096].